# AP-2 adaptor complex binding

Organism: Bos taurus
Source: Gene Ontology annotations
Aspect: molecular function
Evidence codes: IBA biological aspect of ancestor; IEA electronic annotation; IMP mutant phenotype; ISS sequence or structural similarity

Binding to an AP-2 adaptor complex. The AP-2 adaptor complex is a heterotetrameric AP-type membrane coat adaptor complex that consists of alpha, beta2, mu2 and sigma2 subunits and links clathrin to the membrane surface of a vesicle. In at least humans, the AP-2 complex can be heterogeneric due to the existence of multiple subunit isoforms encoded by different alpha genes (alphaA and alphaC).

Genes annotated directly (7):
- OTOF (otoferlin): enables, IBA
- ARRB1 (arrestin beta 1): enables, IMP PMID:19710023
- AAK1 (AP2 associated kinase 1): enables, ISS; IBA; IEA
- BMP2K (BMP2 inducible kinase): enables, IBA
- TBC1D5 (TBC1 domain family member 5): enables, IEA
- FCHO1 (FCH and mu domain containing endocytic adaptor 1): enables, IEA
- LMBRD1 (LMBR1 domain containing 1): enables, ISS

Identifier: GO:0035612
Parent terms: is a protein-containing complex binding
